Organism: Homo sapiens
Source: DisGeNET, all sources
Class: Disease or Syndrome

Score 0.3 or more (6):
- CP (ceruloplasmin)
- DRD2 (dopamine receptor D2)
- HTR2A (5-hydroxytryptamine receptor 2A)
- OPRM1 (opioid receptor mu 1)
- PDYN (prodynorphin)
- PPP1R1B (protein phosphatase 1 regulatory inhibitor subunit 1B)

Score below 0.1, mostly text-mined (1):
- KCNJ6 (potassium inwardly rectifying channel subfamily J member 6)

Disease: Ballismus
UMLS: C0752196
